Regulon: HB53 binding targets (part 1 of 2)
Species: Arabidopsis thaliana
Database: Plant Cistrome DAP-seq (O'Malley et al. 2016)
Family: HB
Product: homeobox 53
GEO sample: GSM1925334
Assay: DAP-seq on native, methylated leaf genomic DNA
Peaks: 11450
Target rule: peak summit from 1,000 bp upstream to 200 bp downstream of the gene start

Genes with a peak near their start (4004):
2-Cys Prx B, 5PTASE11, 5PTase12, 5PTASE13, AAE12, AAO2, AAP2, AAP5, AATP1, ABA4, ABCA2, ABCA5, ABCB1, ABCB23, ABCB4, ABCB7, ABCB9, ABCC4, ABCC5, ABCC8, ABCF5, ABCG13, ABCG21, ABCG25, ABCI12,
ABI1, ABI2, ABIL3, ABIL4, ABP1, ABS2, ACA.l, ACA7, ACAT2, ACD11, ACHT2, ACI1, ACL, ACL5, ACLA-1, ACR5, ACS, ACS10, ACS11, ACS5, ACS6, ACT1, ACT3, ACT4, ADAP,
ADC2, ADF1, ADF3, ADF5, ADH1, ADR1-L3, ADT2, ADT4, ADT5, AFB2, AFB4, AFP1, AFP2, AGC2-1, AGG3, AGK2, AGL14, AGL19, AGL21, AGL23, AGL26, AGL33, AGL38, AGL42, AGL48,
AGL49, AGL53, AGL57, AGL62, AGL71, AGL72, AGL78, AGL80, AGL91, AGL99, AGO3, AGO4, AGO5, AGP13, AGP14, AGP16, AGP18, AGP2, AGP24, AGP25, AGP4, AGP41, AGP7, AGP9, AHL19,
AHL20, AHP2, AIF1, AIM1, AIR3, AIR9, AKN2, AKR2B, ALAAT2, ALD1, ALDH10A8, ALDH11A3, ALDH3I1, ALG10, ALMT12, ALPHA DOX2, AMR1, AMT1;2, AN3, ANAC087, ANN6, ANNAT2, AP19, APC10, APC11,
APE2, APK1A, APK2A, APR1, APRL6, APRR2, APRR6, APS1, ARABIDILLO-2, ARD3, AREB3, ARF19, ARF6, ARF9, ARFB1B, ARI14, ARI9, ARL, ARLA1C, ARLA1D, ARP5, ARP7, arpc2b, ARR11, ARSK1,
ARV1, ASA2, ASE1, ASG1, ASG5, ASHH4, ASL15, ASP4, AST56, AT-HSFB2B, AT1G01170, AT1G01240, AT1G01260, AT1G01300, AT1G01490, AT1G01540, AT1G01630, AT1G01830, AT1G01840, AT1G01880, AT1G01890, AT1G02080, AT1G02210, AT1G02320, AT1G02350,
AT1G02630, AT1G02660, AT1G02670, AT1G02770, AT1G02810, AT1G02890, AT1G02990, AT1G03030, AT1G03610, AT1G03760, AT1G03890, AT1G03982, AT1G03990, AT1G04040, AT1G04171, AT1G04330, AT1G04390, AT1G04490, AT1G04780, AT1G04800, AT1G04810, AT1G04830, AT1G05290, AT1G05310, AT1G05320,
AT1G05370, AT1G05575, AT1G05870, AT1G05950, AT1G06135, AT1G06148, AT1G06330, AT1G06440, AT1G06450, AT1G06990, AT1G07480, AT1G07485, AT1G07520, AT1G07580, AT1G07650, AT1G07750, AT1G07820, AT1G07830, AT1G07840, AT1G07970, AT1G07985, AT1G08032, AT1G08035, AT1G08580, AT1G08590,
AT1G08592, AT1G08610, AT1G08890, AT1G09010, AT1G09160, AT1G09390, AT1G09500, AT1G09645, AT1G09710, AT1G09794, AT1G09935, AT1G10120, AT1G10140, AT1G10380, AT1G10490, AT1G10586, AT1G10588, AT1G10740, AT1G11185, AT1G11210, AT1G11360, AT1G11410, AT1G11620, AT1G12010, AT1G12015,
AT1G12330, AT1G12390, AT1G12500, AT1G12530, AT1G12540, AT1G12665, AT1G12990, AT1G13448, AT1G13607, AT1G13609, AT1G13610, AT1G13670, AT1G13680, AT1G13930, AT1G13940, AT1G14040, AT1G14185, AT1G14240, AT1G14260, AT1G14460, AT1G14470, AT1G14550, AT1G14686, AT1G14890, AT1G14930,
AT1G14960, AT1G15002, AT1G15010, AT1G15090, AT1G15120, AT1G15350, AT1G15610, AT1G15620, AT1G15640, AT1G15772, AT1G16020, AT1G16480, AT1G16489, AT1G16670, AT1G16850, AT1G16858, AT1G16860, AT1G16950, AT1G17400, AT1G17744, AT1G17780, AT1G18340, AT1G18390, AT1G18871, AT1G18900,
AT1G19025, AT1G19086, AT1G19110, AT1G19190, AT1G19230, AT1G19330, AT1G19340, AT1G19450, AT1G19460, AT1G19900, AT1G19968, AT1G20040, AT1G20135, AT1G20240, AT1G20250, AT1G20310, AT1G20735, AT1G20823, AT1G21000, AT1G21090, AT1G21395, AT1G21510, AT1G21660, AT1G21680, AT1G21730,
AT1G21810, AT1G22065, AT1G22067, AT1G22100, AT1G22160, AT1G22190, AT1G22230, AT1G22480, AT1G22570, AT1G22790, AT1G23000, AT1G23030, AT1G23037, AT1G23050, AT1G23052, AT1G23120, AT1G23149, AT1G23150, AT1G23170, AT1G23201, AT1G23220, AT1G23270, AT1G23390, AT1G23500, AT1G23720,
AT1G23970, AT1G24010, AT1G24030, AT1G24060, AT1G24110, AT1G24250, AT1G24405, AT1G24650, AT1G25230, AT1G26370, AT1G26558, AT1G26620, AT1G26680, AT1G26790, AT1G26795, AT1G26796, AT1G26797, AT1G26799, AT1G26880, AT1G26890, AT1G26920, AT1G26940, AT1G27030, AT1G27050, AT1G27070,
AT1G27090, AT1G27100, AT1G27200, AT1G27210, AT1G27540, AT1G27670, AT1G27690, AT1G27850, AT1G27880, AT1G27921, AT1G28240, AT1G28390, AT1G28395, AT1G28580, AT1G29000, AT1G29010, AT1G29025, AT1G29090, AT1G29195, AT1G29240, AT1G29550, AT1G29620, AT1G29660, AT1G29670, AT1G30020,
AT1G30090, AT1G30130, AT1G30240, AT1G30280, AT1G30320, AT1G30660, AT1G30690, AT1G30710, AT1G30760, AT1G30845, AT1G31163, AT1G31380, AT1G31440, AT1G31530, AT1G31710, AT1G31720, AT1G31730, AT1G31780, AT1G31940, AT1G32090, AT1G32190, AT1G32583, AT1G32700, AT1G32780, AT1G32910,
AT1G32930, AT1G32970, AT1G32975, AT1G33055, AT1G33250, AT1G33420, AT1G33470, AT1G33770, AT1G33850, AT1G34200, AT1G34220, AT1G34270, AT1G34380, AT1G34440, AT1G34770, AT1G35330, AT1G35400, AT1G35461, AT1G35560, AT1G35780, AT1G36150, AT1G36310, AT1G36350, AT1G36390, AT1G36510,
AT1G36920, AT1G36940, AT1G36980, AT1G42430, AT1G42440, AT1G42525, AT1G42980, AT1G43000, AT1G43020, AT1G43040, AT1G43330, AT1G43580, AT1G43667, AT1G43720, AT1G43765, AT1G43980, AT1G44010, AT1G44542, AT1G44810, AT1G44820, AT1G44960, AT1G45163, AT1G47300, AT1G47380, AT1G47410,
AT1G47480, AT1G47765, AT1G47885, AT1G48090, AT1G48230, AT1G48280, AT1G48490, AT1G48660, AT1G48670, AT1G48730, AT1G48800, AT1G49050, AT1G49500, AT1G49730, AT1G49840, AT1G49850, AT1G49952, AT1G49960, AT1G50630, AT1G50750, AT1G50880, AT1G51030, AT1G51090, AT1G51130, AT1G51290,
AT1G51320, AT1G51340, AT1G51350, AT1G51850, AT1G51970, AT1G52140, AT1G52190, AT1G52200, AT1G52325, AT1G52330, AT1G52440, AT1G52450, AT1G52460, AT1G52565, AT1G52615, AT1G52618, AT1G52670, AT1G52750, AT1G52820, AT1G52855, AT1G52860, AT1G52870, AT1G52905, AT1G53080, AT1G53100,
AT1G53110, AT1G53190, AT1G53400, AT1G53460, AT1G53620, AT1G53690, AT1G53930, AT1G54020, AT1G54420, AT1G54640, AT1G54720, AT1G54930, AT1G55030, AT1G55050, AT1G55205, AT1G55270, AT1G55360, AT1G55450, AT1G55460, AT1G55550, AT1G55750, AT1G55805, AT1G56020, AT1G56050, AT1G56145,
AT1G56220, AT1G56230, AT1G56270, AT1G56700, AT1G57565, AT1G57580, AT1G57600, AT1G57670, AT1G57777, AT1G57780, AT1G57980, AT1G58090, AT1G58110, AT1G58150, AT1G58265, AT1G58280, AT1G58390, AT1G59550, AT1G59835, AT1G59865, AT1G59880, AT1G59885, AT1G59950, AT1G59960, AT1G59970,
AT1G60110, AT1G60200, AT1G60505, AT1G60630, AT1G60680, AT1G60730, AT1G60740, AT1G60760, AT1G61050, AT1G61180, AT1G61230, AT1G61240, AT1G61260, AT1G61330, AT1G61353, AT1G61640, AT1G61660, AT1G61667, AT1G61670, AT1G61690, AT1G61700, AT1G61710, AT1G61750, AT1G61770, AT1G61795,
AT1G61910, AT1G62050, AT1G62290, AT1G62370, AT1G62420, AT1G62660, AT1G62690, AT1G62760, AT1G62820, AT1G62870, AT1G62981, AT1G63010, AT1G63105, AT1G63410, AT1G63560, AT1G63600, AT1G63720, AT1G63740, AT1G63790, AT1G63840, AT1G63850, AT1G63870, AT1G64235, AT1G64355, AT1G64370,
AT1G64380, AT1G64470, AT1G64530, AT1G64680, AT1G64710, AT1G64800, AT1G64830, AT1G64840, AT1G64910, AT1G65000, AT1G65180, AT1G65481, AT1G65483, AT1G65484, AT1G65780, AT1G65845, AT1G65850, AT1G65870, AT1G66045, AT1G66110, AT1G66440, AT1G66460, AT1G66540, AT1G66720, AT1G66760,
AT1G66855, AT1G66880, AT1G66900, AT1G66920, AT1G67025, AT1G67210, AT1G67250, AT1G67270, AT1G67300, AT1G67455, AT1G67480, AT1G67510, AT1G67650, AT1G67660, AT1G67780, AT1G67800, AT1G67820, AT1G67875, AT1G68030, AT1G68040, AT1G68160, AT1G68180, AT1G68260, AT1G68390, AT1G68440,
AT1G68500, AT1G68568, AT1G68600, AT1G68620, AT1G68630, AT1G68862, AT1G68920, AT1G69150, AT1G69450, AT1G69485, AT1G69523, AT1G69526, AT1G69550, AT1G69790, AT1G69800, AT1G69825, AT1G69900, AT1G70000, AT1G70040, AT1G70080, AT1G70160, AT1G70190, AT1G70250, AT1G70518, AT1G70581,
AT1G70750, AT1G70770, AT1G70790, AT1G70880, AT1G70990, AT1G71020, AT1G71360, AT1G71710, AT1G71980, AT1G72070, AT1G72080, AT1G72090, AT1G72200, AT1G72250, AT1G72480, AT1G72510, AT1G72570, AT1G73325, AT1G73510, AT1G73580, AT1G73600, AT1G73620, AT1G74320, AT1G74790, AT1G74830,
AT1G74940, AT1G75060, AT1G75070, AT1G75420, AT1G75530, AT1G75590, AT1G75730, AT1G75740, AT1G75760, AT1G75800, AT1G75870, AT1G75880, AT1G76010, AT1G76065, AT1G76070, AT1G76110, AT1G76210, AT1G76350, AT1G76480, AT1G76510, AT1G76670, AT1G76720, AT1G76728, AT1G77100, AT1G77290,
AT1G77330, AT1G77525, AT1G77530, AT1G77580, AT1G77600, AT1G77640, AT1G77682, AT1G77700, AT1G77780, AT1G77855, AT1G78020, AT1G78040, AT1G78060, AT1G78070, AT1G78140, AT1G78150, AT1G78230, AT1G78260, AT1G78310, AT1G78410, AT1G78470, AT1G78480, AT1G78560, AT1G78720, AT1G79870,
AT1G80120, AT1G80130, AT1G80170, AT1G80180, AT1G80200, AT1G80450, AT1G80470, AT1G80500, AT1G80910, AT2G01023, AT2G01080, AT2G01330, AT2G01480, AT2G01600, AT2G01680, AT2G01690, AT2G01710, AT2G01870, AT2G01900, AT2G02023, AT2G02030, AT2G02520, AT2G02550, AT2G02700, AT2G02780,
AT2G02835, AT2G02840, AT2G02960, AT2G03010, AT2G03240, AT2G03250, AT2G03350, AT2G03370, AT2G03380, AT2G03505, AT2G03510, AT2G03560, AT2G03570, AT2G03640, AT2G03667, AT2G03780, AT2G03930, AT2G03931, AT2G03938, AT2G03980, AT2G04080, AT2G04170, AT2G04190, AT2G04280, AT2G04360,
AT2G04680, AT2G04800, AT2G04810, AT2G05220, AT2G05230, AT2G05250, AT2G05310, AT2G05410, AT2G05590, AT2G05642, AT2G05786, AT2G05790, AT2G05812, AT2G05830, AT2G05914, AT2G05970, AT2G07120, AT2G07290, AT2G07310, AT2G10260, AT2G10440, AT2G10537, AT2G10921, AT2G10930, AT2G10931,
AT2G11852, AT2G11910, AT2G12646, AT2G12935, AT2G13126, AT2G13150, AT2G13430, AT2G14060, AT2G14110, AT2G14520, AT2G14690, AT2G14710, AT2G14760, AT2G14846, AT2G14870, AT2G15020, AT2G15025, AT2G15260, AT2G15555, AT2G15610, AT2G15740, AT2G15770, AT2G16015, AT2G16190, AT2G16200,
AT2G16250, AT2G16340, AT2G16405, AT2G16535, AT2G16630, AT2G16980, AT2G17150, AT2G17160, AT2G17300, AT2G17320, AT2G17500, AT2G17600, AT2G17680, AT2G17845, AT2G17880, AT2G18070, AT2G18330, AT2G18360, AT2G18370, AT2G18630, AT2G18750, AT2G18850, AT2G18900, AT2G18970, AT2G18980,
AT2G19010, AT2G19050, AT2G19120, AT2G19130, AT2G19360, AT2G19400, AT2G19410, AT2G19420, AT2G20050, AT2G20060, AT2G20070, AT2G20080, AT2G20170, AT2G20210, AT2G20230, AT2G20280, AT2G20463, AT2G20465, AT2G21110, AT2G21220, AT2G21420, AT2G21465, AT2G21550, AT2G21640, AT2G21725,
AT2G21780, AT2G21820, AT2G21830, AT2G22060, AT2G22070, AT2G22340, AT2G22370, AT2G22420, AT2G22440, AT2G22460, AT2G22482, AT2G22520, AT2G22530, AT2G22805, AT2G22880, AT2G22890, AT2G22905, AT2G23060, AT2G23100, AT2G23110, AT2G23120, AT2G23148, AT2G23230, AT2G23360, AT2G23755,
AT2G23834, AT2G23920, AT2G24040, AT2G24060, AT2G24230, AT2G24545, AT2G24755, AT2G24880, AT2G24960, AT2G25150, AT2G25185, AT2G25220, AT2G25270, AT2G25310, AT2G25482, AT2G25510, AT2G25690, AT2G25697, AT2G25800, AT2G25964, AT2G26160, AT2G26230, AT2G26340, AT2G26520, AT2G26600,
AT2G26680, AT2G27240, AT2G27320, AT2G27360, AT2G27390, AT2G27420, AT2G27460, AT2G27660, AT2G27700, AT2G27710, AT2G27830, AT2G27940, AT2G27950, AT2G28010, AT2G28040, AT2G28080, AT2G28270, AT2G28360, AT2G28370, AT2G28410, AT2G28671, AT2G28680, AT2G28690, AT2G28870, AT2G28970,
AT2G29150, AT2G29250, AT2G29620, AT2G29654, AT2G29660, AT2G29810, AT2G29870, AT2G30230, AT2G30270, AT2G30430, AT2G30460, AT2G30550, AT2G30615, AT2G30690, AT2G30700, AT2G30810, AT2G30820, AT2G30930, AT2G30940, AT2G31370, AT2G31432, AT2G31480, AT2G31490, AT2G31540, AT2G31560,
AT2G31610, AT2G31690, AT2G31740, AT2G31800, AT2G31810, AT2G31990, AT2G32140, AT2G32210, AT2G32240, AT2G32280, AT2G32430, AT2G32520, AT2G32760, AT2G32795, AT2G32970, AT2G33170, AT2G33180, AT2G33490, AT2G33710, AT2G33970, AT2G34110, AT2G34200, AT2G34315, AT2G34480, AT2G34530,
AT2G34540, AT2G34610, AT2G34730, AT2G34820, AT2G35070, AT2G35130, AT2G35170, AT2G35208, AT2G35250, AT2G35260, AT2G35290, AT2G35310, AT2G35380, AT2G35470, AT2G35480, AT2G35820, AT2G35880, AT2G36030, AT2G36210, AT2G36255, AT2G36260, AT2G36440, AT2G36780, AT2G36792, AT2G36810,
AT2G36815, AT2G36860, AT2G36885, AT2G36930, AT2G36940, AT2G37100, AT2G37140, AT2G37200, AT2G37610, AT2G37730, AT2G37840, AT2G38330, AT2G38500, AT2G38544, AT2G38550, AT2G38905, AT2G39040, AT2G39130, AT2G39300, AT2G39390, AT2G39400, AT2G39975, AT2G39980, AT2G40050, AT2G40070,
AT2G40390, AT2G40480, AT2G40530, AT2G40560, AT2G40570, AT2G40720, AT2G40820, AT2G40980, AT2G40995, AT2G41050, AT2G41060, AT2G41160, AT2G41312, AT2G41475, AT2G41640, AT2G41670, AT2G41890, AT2G42030, AT2G42060, AT2G42100, AT2G42140, AT2G42150, AT2G42425, AT2G42660, AT2G42885,
AT2G42970, AT2G42975, AT2G43018, AT2G43150, AT2G43320, AT2G43440, AT2G43490, AT2G43500, AT2G43660, AT2G43670, AT2G43730, AT2G43800, AT2G43860, AT2G44090, AT2G44120, AT2G44220, AT2G44230, AT2G44380, AT2G44600, AT2G44670, AT2G44940, AT2G45290, AT2G45412, AT2G45460, AT2G45610,
AT2G45700, AT2G45710, AT2G46040, AT2G46050, AT2G46140, AT2G46150, AT2G46375, AT2G46420, AT2G46550, AT2G46630, AT2G46995, AT2G47010, AT2G47330, AT2G47340, AT2G47540, AT2G47550, AT2G47790, AT2G48030, AT3G01085, AT3G01190, AT3G01202, AT3G01230, AT3G01260, AT3G01300, AT3G01323,
AT3G01324, AT3G01513, AT3G01620, AT3G01630, AT3G01720, AT3G01730, AT3G01740, AT3G01810, AT3G01880, AT3G01890, AT3G02010, AT3G02160, AT3G02220, AT3G02250, AT3G02740, AT3G02750, AT3G02890, AT3G02910, AT3G03000, AT3G03230, AT3G03270, AT3G03272, AT3G03280, AT3G03550, AT3G03730,
AT3G03776, AT3G03828, AT3G03880, AT3G04140, AT3G04390, AT3G04560, AT3G04732, AT3G04850, AT3G04854, AT3G05000, AT3G05155, AT3G05165, AT3G05170, AT3G05220, AT3G05640, AT3G05685, AT3G05770, AT3G05860, AT3G05905, AT3G05936, AT3G05950, AT3G05990, AT3G06000, AT3G06130, AT3G06142,
AT3G06210, AT3G06480, AT3G06590, AT3G06760, AT3G06770, AT3G06990, AT3G07010, AT3G07310, AT3G07600, AT3G07620, AT3G07660, AT3G07670, AT3G07730, AT3G07900, AT3G07950, AT3G08030, AT3G08490, AT3G08530, AT3G09020, AT3G09320, AT3G09735, AT3G10040, AT3G10090, AT3G10195, AT3G10200,
AT3G10330, AT3G10510, AT3G10815, AT3G10820, AT3G10900, AT3G10910, AT3G10912, AT3G10970, AT3G10974, AT3G10980, AT3G11530, AT3G11690, AT3G12180, AT3G12502, AT3G12710, AT3G12760, AT3G12830, AT3G12835, AT3G12910, AT3G13000, AT3G13040, AT3G13240, AT3G13370, AT3G13480, AT3G13560,
AT3G13650, AT3G13670, AT3G13672, AT3G13740, AT3G13990, AT3G14067, AT3G14075, AT3G14260, AT3G14280, AT3G14395, AT3G14520, AT3G14595, AT3G14840, AT3G14855, AT3G14880, AT3G15115, AT3G15240, AT3G15470, AT3G15630, AT3G15640, AT3G15650, AT3G15690, AT3G15760, AT3G15810, AT3G15900,
AT3G16432, AT3G16530, AT3G16660, AT3G16670, AT3G16700, AT3G16840, AT3G16850, AT3G16880, AT3G16930, AT3G17060, AT3G17070, AT3G17155, AT3G17160, AT3G17340, AT3G17550, AT3G17560, AT3G17740, AT3G17750, AT3G17800, AT3G18280, AT3G18410, AT3G18670, AT3G18680, AT3G18773, AT3G18840,
AT3G18952, AT3G19070, AT3G19340, AT3G19370, AT3G19895, AT3G20150, AT3G20365, AT3G20370, AT3G20490, AT3G20610, AT3G21080, AT3G21340, AT3G21540, AT3G21600, AT3G21950, AT3G21960, AT3G21990, AT3G22150, AT3G22260, AT3G22421, AT3G22540, AT3G22570, AT3G22730, AT3G22810, AT3G22845,
AT3G22968, AT3G22970, AT3G23090, AT3G23145, AT3G23160, AT3G23175, AT3G23180, AT3G23550, AT3G23633, AT3G23650, AT3G23690, AT3G23750, AT3G23940, AT3G24060, AT3G24120, AT3G24180, AT3G24216, AT3G24420, AT3G24450, AT3G24460, AT3G24490, AT3G24510, AT3G24513, AT3G24517, AT3G24530,
AT3G24535, AT3G24690, AT3G24790, AT3G25080, AT3G25290, AT3G25590, AT3G25600, AT3G25610, AT3G25640, AT3G25680, AT3G25700, AT3G25715, AT3G25716, AT3G25805, AT3G25970, AT3G26050, AT3G26100, AT3G26445, AT3G26450, AT3G26460, AT3G26480, AT3G26550, AT3G26610, AT3G26860, AT3G26880,
AT3G27090, AT3G27100, AT3G27180, AT3G27210, AT3G27290, AT3G27390, AT3G27510, AT3G27520, AT3G27610, AT3G27900, AT3G27910, AT3G27950, AT3G28270, AT3G28440, AT3G28520, AT3G28610, AT3G28640, AT3G28685, AT3G28690, AT3G28790, AT3G28925, AT3G28940, AT3G28950, AT3G29050, AT3G29180,
AT3G29340, AT3G29410, AT3G29570, AT3G29630, AT3G29636, AT3G29720, AT3G29800, AT3G29970, AT3G30220, AT3G30320, AT3G30580, AT3G30841, AT3G31430, AT3G32050, AT3G32052, AT3G32980, AT3G42560, AT3G42860, AT3G42870, AT3G43180, AT3G43490, AT3G43520, AT3G43660, AT3G43670, AT3G43890,
AT3G43930, AT3G43960, AT3G44070, AT3G44090, AT3G44091, AT3G44140, AT3G44160, AT3G44370, AT3G44510, AT3G44610, AT3G44713, AT3G44870, AT3G44940, AT3G45070, AT3G45080, AT3G45110, AT3G45243, AT3G45245, AT3G45330, AT3G45680, AT3G45690, AT3G45800, AT3G45840, AT3G45950, AT3G45955,
AT3G46086, AT3G46190, AT3G46270, AT3G46280, AT3G46310, AT3G46340, AT3G46360, AT3G46690, AT3G46770, AT3G46904, AT3G46990, AT3G47400, AT3G47980, AT3G48180, AT3G48400, AT3G48460, AT3G48490, AT3G48570, AT3G48660, AT3G48950, AT3G48970, AT3G49040, AT3G49210, AT3G49230, AT3G49350,
AT3G49520, AT3G49830, AT3G49930, AT3G49960, AT3G49970, AT3G50020, AT3G50040, AT3G50150, AT3G50230, AT3G50280, AT3G50290, AT3G50337, AT3G50520, AT3G50560, AT3G50665, AT3G50695, AT3G50780, AT3G50800, AT3G50810, AT3G50840, AT3G51010, AT3G51057, AT3G51070, AT3G51150, AT3G51171,
AT3G51200, AT3G51290, AT3G51330, AT3G51620, AT3G51660, AT3G51940, AT3G52345, AT3G52350, AT3G52390, AT3G52530, AT3G52561, AT3G52565, AT3G52570, AT3G52742, AT3G52800, AT3G52920, AT3G53080, AT3G53400, AT3G53402, AT3G53830, AT3G54000, AT3G54070, AT3G54190, AT3G54200, AT3G54240,
AT3G54550, AT3G54570, AT3G54760, AT3G54780, AT3G54790, AT3G54800, AT3G54880, AT3G54930, AT3G55420, AT3G55566, AT3G55573, AT3G55580, AT3G55590, AT3G56200, AT3G56260, AT3G56270, AT3G56370, AT3G56390, AT3G56480, AT3G56600, AT3G57120, AT3G57220, AT3G57280, AT3G57380, AT3G57420,
AT3G57630, AT3G57800, AT3G58000, AT3G58060, AT3G58090, AT3G58510, AT3G58730, AT3G59020, AT3G59210, AT3G59250, AT3G59320, AT3G59370, AT3G59415, AT3G59590, AT3G59650, AT3G59680, AT3G59710, AT3G59730, AT3G59765, AT3G59800, AT3G59850, AT3G59890, AT3G59910, AT3G59923, AT3G59950,
AT3G60320, AT3G60560, AT3G60647, AT3G60690, AT3G61160, AT3G61290, AT3G61300, AT3G61480, AT3G61610, AT3G61690, AT3G61700, AT3G61790, AT3G62270, AT3G62310, AT3G62336, AT3G62499, AT3G62570, AT3G62620, AT3G62940, AT3G62950, AT3G62960, AT3G62970, AT3G63090, AT3G63210, AT3G63233,
AT4G00390, AT4G00420, AT4G00810, AT4G00905, AT4G00910, AT4G01090, AT4G01335, AT4G01575, AT4G01650, AT4G01890, AT4G01920, AT4G01925, AT4G01960, AT4G01985, AT4G02005, AT4G02010, AT4G02030, AT4G02110, AT4G02170, AT4G02325, AT4G02340, AT4G02420, AT4G02480, AT4G02660, AT4G02690,
AT4G02715, AT4G02900, AT4G03635, AT4G03728, AT4G03740, AT4G04077, AT4G04090, AT4G04580, AT4G04630, AT4G04730, AT4G04750, AT4G04985, AT4G04990, AT4G05090, AT4G05150, AT4G05160, AT4G05265, AT4G05630, AT4G06744, AT4G07786, AT4G08028, AT4G08039, AT4G08267, AT4G08530, AT4G08540,
AT4G08630, AT4G08640, AT4G08691, AT4G08867, AT4G08910, AT4G08960, AT4G09060, AT4G09070, AT4G09160, AT4G09170, AT4G09190, AT4G09500, AT4G09630, AT4G09760, AT4G09810, AT4G09830, AT4G10150, AT4G10160, AT4G10200, AT4G10210, AT4G10220, AT4G10320, AT4G10330, AT4G10390, AT4G10450,
AT4G10470, AT4G10530, AT4G10860, AT4G10895, AT4G10910, AT4G10970, AT4G11020, AT4G11030, AT4G11190, AT4G11211, AT4G11270, AT4G11290, AT4G11393, AT4G11430, AT4G11550, AT4G11610, AT4G11630, AT4G11745, AT4G12410, AT4G12432, AT4G12820, AT4G12825, AT4G12950, AT4G13040, AT4G13110,
AT4G13220, AT4G13400, AT4G13620, AT4G13840, AT4G13965, AT4G13968, AT4G14000, AT4G14020, AT4G14104, AT4G14105, AT4G14260, AT4G14270, AT4G14380, AT4G14650, AT4G14746, AT4G14819, AT4G14900, AT4G14930, AT4G14990, AT4G15060, AT4G15061, AT4G15460, AT4G15750, AT4G15960, AT4G15980,
AT4G16024, AT4G16200, AT4G16220, AT4G16270, AT4G16447, AT4G16450, AT4G16470, AT4G16560, AT4G16610, AT4G16695, AT4G16765, AT4G16930, AT4G17020, AT4G17080, AT4G17210, AT4G17215, AT4G17280, AT4G17430, AT4G17440, AT4G17453, AT4G17585, AT4G17670, AT4G17765, AT4G17790, AT4G17800
